Compounds and their targets, Probes & Drugs
Organism: Homo sapiens

PD146029: ICAM1 (biochemical pActivity 9.05); ITGAL (biochemical pActivity 9.05); ITGB2 (biochemical pActivity 9.05)
PD146845: ICAM1 (biochemical pActivity 9.22); ITGAL (biochemical pActivity 9.22); ITGB2 (biochemical pActivity 9.22)
PD145779: ICAM1 (biochemical pActivity 9.3); ITGAL (biochemical pActivity 9.3); ITGB2 (biochemical pActivity 9.3)
PD147735: ICAM1 (biochemical pActivity 9.3); ITGAL (biochemical pActivity 9.3); ITGB2 (biochemical pActivity 9.3)
PD146333: ICAM1 (biochemical pActivity 9.4); ITGAL (biochemical pActivity 9.4); ITGB2 (biochemical pActivity 9.4)
PD147335: ICAM1 (biochemical pActivity 9.46); ITGAL (biochemical pActivity 9.46); ITGB2 (biochemical pActivity 9.46)
RWJ 50271: ICAM1 (cellular pActivity 5.3); ITGAL (cellular pActivity 5.3); ITGB2 (cellular pActivity 5.3)
PD147104: ICAM1 (cellular pActivity 5.72); ITGAL (cellular pActivity 5.72); ITGB2 (cellular pActivity 5.72)
PD146881: ICAM1 (cellular pActivity 5.8); ITGAL (cellular pActivity 5.8); ITGB2 (cellular pActivity 5.8)
PD147613: ICAM1 (cellular pActivity 6.0); ITGAL (cellular pActivity 6.0); ITGB2 (cellular pActivity 6.0)
PD145640: ICAM1 (cellular pActivity 6.09); ITGAL (cellular pActivity 6.09); ITGB2 (cellular pActivity 6.09)
PD146765: ICAM1 (cellular pActivity 6.09); ITGAL (cellular pActivity 6.09); ITGB2 (cellular pActivity 6.09)
PD129158: ICAM1 (cellular pActivity 6.22); SELE (cellular pActivity 6.21)
PD147790: ICAM1 (cellular pActivity 6.27); ITGAL (cellular pActivity 6.27); ITGB2 (cellular pActivity 6.27)
PD147270: ICAM1 (cellular pActivity 6.74); ITGAL (cellular pActivity 6.74); ITGB2 (cellular pActivity 6.74)
PD193160: ICL (inhibitor; covalent)
PD194576: ICL (inhibitor; covalent)
PD194578: ICL (inhibitor; covalent)
Itaconic acid: ICL1 (biochemical pActivity 4.53)
PD182438: ICL1 (biochemical pActivity 4.74); PTPN1 (biochemical pActivity 5.62)
PD180095: ICL1 (biochemical pActivity 4.83)
PD184152: ICL1 (biochemical pActivity 4.93)
PD184156: ICL1 (biochemical pActivity 5.05)
ICMT-IN-1: ICMT (biochemical pActivity 9.0)
CYSMETHYNIL: ICMT (cellular pActivity 5.7)
CAY10677: ICMT (cellular pActivity 6.07)
PD128799: IDE (biochemical pActivity 6.64)
PD080081: IDE (biochemical pActivity 7.3)
quinoline 2: IDE (inhibitor; biochemical pActivity 5.7)
NTE-2: IDE (inhibitor; biochemical pActivity 7.74)
NTE-1: IDE (inhibitor; biochemical pActivity 8.4)
ML309: IDH1 (biochemical pActivity 4.54; cellular pActivity 6.81)
PD205556: IDH1 (biochemical pActivity 4.96; cellular pActivity 7.96)
PHYSALIN B: IDH1 (biochemical pActivity 5.12); GLI1 (biochemical pActivity 6.22; cellular pActivity 6.21); NFKBIA (cellular pActivity 4.43)
physalin F: IDH1 (biochemical pActivity 5.51); GLI1 (biochemical pActivity 6.16)
BRD-A05715709: IDH1 (biochemical pActivity 6.0; cellular pActivity 6.63)
PD128335: IDH1 (biochemical pActivity 6.45; cellular pActivity 6.52)
TC-E 5008: IDH1 (biochemical pActivity 6.72; cellular pActivity 5.62)
(R,R)-GSK321: IDH1 (biochemical pActivity 6.92)
IDH1 Inhibitor 1: IDH1 (biochemical pActivity 7.35; cellular pActivity 7.41)
